GO term: malate dehydrogenase activity
Species: Bos taurus
Database: Gene Ontology annotations
Description: Catalysis of the reversible conversion of pyruvate or oxaloacetate to malate.
Identifier: GO:0016615
Parent terms: is a oxidoreductase activity, acting on CH-OH group of donors
Child terms with annotated genes: malic enzyme activity (3); L-malate dehydrogenase (quinone) activity (2); L-malate dehydrogenase (NAD+) activity (4)
Aspect: molecular function
Evidence codes: IEA electronic annotation

Genes annotated directly (3):
- MDH1 (malate dehydrogenase 1): enables, IEA
- MDH1B (malate dehydrogenase 1B): enables, IEA
- MDH2 (malate dehydrogenase 2): enables, IEA

Further genes annotated to more specific terms (6):
ME3 PHGDH SDHA ME1 ME2 SDHB
